Disease: chromosome 17q12 deletion syndrome
Species: Drosophila melanogaster
Database: Alliance of Genome Resources disease annotations
Description: A chromosomal deletion syndrome that has material basis in a chromosome 17q12 deletion and that is characterized by renal cystic disease, maturity onset diabetes of the young type 5, cognitive impairment, developmental delay (particularly of speech), autistic traits and autism spectrum disorder.
Identifier: DOID:0060404
Synonyms: 17q12 microdeletion syndrome
Parent terms: is a autosomal dominant disease; is a chromosomal deletion syndrome

Associated genes (3):
- ACC (Acetyl-CoA carboxylase): implicated, CEA (P{GD3482}unspecified) PMID:32579612
- Aatf (Apoptosis antagonizing transcription factor): implicated, CEA (P{GD7229}unspecified) PMID:32579612
- CG15528 (uncharacterized protein): implicated, CEA (P{KK107736}unspecified) PMID:32579612
